vasculogenic impotence
Xenopus laevis, Alliance of Genome Resources disease annotations

An impotence that is characterized by an inability to achieve and maintain an erection due to defects in the arterial blood flow to the penis or a defect in venous occlusive function allowing blood drainage from the erectile tissue.

Identifier: DOID:4762
Synonyms: arteriogenic impotence; Penile Venous Leakage; venogenic impotence
Parent terms: is a impotence
Evidence codes: IEA electronic annotation

Associated genes (2):
- tgfbr2.L (transforming growth factor beta receptor 2 L homeolog): marker via orthology, IEA based on TGFBR2 (Hsa)
- tgfbr2.S (transforming growth factor beta receptor 2 S homeolog): marker via orthology, IEA based on TGFBR2 (Hsa)
